Organism: Homo sapiens
Source: miEAA, NPInter mature

microRNAs (6):
- hsa-miR-370-3p
- hsa-miR-10a-3p
- hsa-miR-551a
- hsa-miR-10b-3p
- hsa-miR-6893-3p
- hsa-miR-551b-5p

microRNA set: NONHSAG020543
